# GOBP_CHROMATIN_LOOPING

Organism: Mus musculus
Source: MSigDB 2026.2.Mm, GO biological process

chromatin looping

Members (8):
Rad21, Wapl, Nipbl, Pcbp2, Hemgn, Ctcf, Brd2, Hm629797

Exact source: GO:0140588
